Organism: Homo sapiens
Source: Harmonizome dataset BioGPS Cell Line Gene Expression Profiles
Set type: cell line
Association: gene-cell line associations by differential expression of gene across cell lines
Measurement: gene expression by microarray

High expression (2196):
ADAM18 CDADC1 EXD3 SPTA1 NKX6-1 CISH UBAC1 ANKRD55 GFM1 IGF1 KLK13 ADARB2 COMP LYL1 STAT5A XK HTR1F HMHB1 GOLGA6A KLF1 NUP214 DGCR5 DGCR8 PSMD5 UBE2L3
HBE1 CCL21 GFI1B KRT4 NGB STAB2 HBBP1 PKLR ELN ZKSCAN3 CDON JPH3 CHRM5 MGAT5 CBFA2T3 RHAG ANKRD7 KCNH2 SLC34A1 DNAH9 OR1F2P DCAF16 UROD CD101 NEUROD2
LINC00474 NFE2 CNTN2 CYP4A22 HIC2 MYL4 NMU PRDM12 HBD HBB HBZ KLHL28 CD69 SMIM8 SLC28A2 TDRKH SFTPB ADAMTSL4 ADGB H2BC7 H2BC8 H2BC10 H2BC11 ZNF235 GYPA
GYPB GYPE IGLV3-19 LILRB5 OR2J3 MUC5B LMO2 COLGALT2 N4BP2L2-IT2 CYP4A11 LEPR SPAM1 RCL1 ESS2 SCG3 FGF23 HRH2 TAS2R9 TAOK1 KLF15 CPED1 ZDHHC14 LOC145678 RBM34 ZNF280A
STAR FCGR2C FCGR2A LOC283683 PRKCB PPIL2 TOP3B GHRHR GUCY1A2 ATF7IP2 CELA2A BARX2 RBM41 GATA1 ATP4B PAPOLB MASP1 APOBEC3A CSN1S1 RHCE PIM1 OR10H1 ERC2-IT1 PDE4A SDF2L1
DNMT3B OR2H1 CDC45 CCZ1 ADIPOQ CDH7 CAV3 DNAJC1 SNAP29 TBP BMP2K CLC OR2F2 THAP7 MARCHF6 PPM1F NGLY1 USP19 PTGER3 CRKL ASH2L RFX2 GAR1 C9orf78 TRAPPC10
ATP2B3 HEPH MPP1 KRTAP9-9 USP15 F9 LILRA1 PRAME ANP32B E4F1 ISLR DNMT3L HMBOX1 ZNF480 AMBN DNAJC2 ZNF587 SSB RREB1 MTX2 LRIF1 PAX4 CNGB1 EXOSC7 FADS1
UTP11 LOC100127972 SLC12A1 JAK2 EIF2B3 SIGLEC5 ARSF BRIX1 GOLGA8A SNRPG ATP5MC3 CFAP298 PSMB1 CIRSR VPS50 NSUN5P1 CRX UQCRH PDCD2 HDDC2 SSTR1 PRKAR2B MYO7A NDUFA5 MAST1
RANBP1 DRD1 GPR45 PICALM TNPO3 PDCD6IP ARL4A MAG UFD1 TFR2 AHCTF1 ATP5PB H1-2 LZTR1 SS18L2 DSPP HAT1 WRN CLIC2 SGMS1 NARF FIRRM VAPA TIMM17A PCDHGA8
DMC1 NUDT3 RHOG DNTTIP2 CYP46A1 AKAP9 ONECUT1 HMBS FHOD1 GP6 TRMT1 PI4KA SOCS2 SNAI1 GNLY DIAPH1 ABCF1 SPC25 RAD54L MS4A3 FASTKD1 ATP5PO TAF9 MIIP ARL5A
MAP3K4 H2BC12 USP20 RABL6 DISC1 RBMY2FP BMP15 CROCCP2 KLHDC10 DAPK2 OSBPL9 FETUB CCT8 MRPL41 SLC6A1 GZMM AURKC NIPSNAP3B ITGA2B ABL1 EIF2B1 REM1 ZNF175 HOXC8 HABP4
SAGE1 TEX28 GAGE3 SAMSN1 CLUL1 ATXN8OS DLX6 CCKBR TCP10L ZFPM2 PAGE4 MFSD11 CXCR2 S100A12 SYN3 CT55 KCNK5 GABRE IL12B ACSM3 H3C12 H3C10 RTL10 FRMPD4 SSX5
SSX1 OR5I1 PSTPIP2 LOC100131510 SPTB NAA11 KHDRBS2 KCNE2 CUBN SLC28A3 ZNF613 TNFRSF8 F7 TAL1 KCNMB3 CYP2U1 TBR1 PRO2964 GLYAT GAL DNASE1L3 EGFL7 HTR5A H2AC13 CTRC
ADAMTS3 AKAP4 DPF3 DNAI1 FRAS1 RS1 MAGEB1 PRKN PTP4A3 SEMA3G FLJ11292 GNB1L MAGI1 ZNF385D GVINP1 ZNF222 SMR3A CC2D2B ITIH4 KEL GLP1R SEMG2 DUOX2 IBA57 CADM3
RASL12 PYY2 CENPO PRX NEURL1 P2RX6 DNAAF1 MMP26 CAPN6 F2RL3 CEBPE PRPS1L1 MYO15A ATRNL1 MS4A5 MYCNOS RIPPLY3 MEPE OR7C2 EPPIN LOC441204 ZMYND8 ABO GLUL ASIP
KCNF1 NCBP1 KCNA10 ATP5PF PTGDR OCM2 GOLGA8B ATP5MF HK1 IGLV4-60 CLCA4 CACYBP PLD2 RAP1GAP KCNJ10 RPL35A ZFHX2 POLR2J4 PA2G4 MTERF1 NHLH2 KRT10 TNR IFNB1 MRE11
CSNK2B PLCD1 EED CRYGC TIGD6 CDC42BPA PPIG CCL8 PLA2G12A ZNF205 STK38 POU1F1 PRPF40A MPC1 HCRT TMC6 BLVRB LOC399491 EMC3 PPP1R3A SNRNP200 TPR SPEN PDCD6 SF3A3
C8orf44 TBPL1 DCAF4 DUX4L8 VPS53 NUP43 PHAF1 SF1 UNC45A NPY5R ZC3H15 DGCR11 IFT25 RSRP1 GCG GNAT3 SLC9A7 TRIT1 NQO2 HSP90AB1 CMA1 NTRK1 GOLGA4 GPX5 SPAG8
PRG4 RNF32 TRMT2A RO60 TUT1 RBM28 RLF H2BC6 GUSBP3 HERC1 SNHG3 SSBP3 NRDC VHL H2BC12L CNOT4 MYH1 SPRR2C NAE1 GPR88 OR2H2 LAG3 AKAP8L BTNL2 ADAMTS20
IBSP DNA2 GNL2 R3HDM4 ODR4 CPNE7 TSBP1 SLC25A21 SYT5 TESPA1 H4C5 SPATA1 NUP205 TMSB4Y TACR3 CERS4 LINC01558 NME8 STAMBPL1 LILRA4 BAZ1B UBXN8 ZNF669 GSE1 PIEZO1
UCHL5 SYP TERT PPP2R5A MAN2A2 MYCT1 L1TD1 KIR3DS1 CRISP2 STAT5B POLH PURG VAX2 BRAF EXO1 GNL3LP1 IFNA6 CLIC1 HTR7 HHEX PGGHG VPS13D ZFP37 ZNF10 POLR1HASP
ROR2 KCNMB1 SPATA31C2 UBQLN4 CYP2D6 RAPGEF4 RGR FPR3 LILRB2 MAP1A GRIA3 RBP3 TMPRSS11E GAGE1 ATP7B SERPINB9 LGALS14 MNDA OSBP2 CPA3 CD52 POM121L9P AQP6 TNXB DPT
PRKACG ECE2 HS3ST2 GABRD IGKC TGM5 SSX3 DNAH7 AMELY ANK1 SPAG6 MPL LONRF3 CCDC30 TTLL3 G6PC1 DIRAS2 KSR1 OR2B6 FBXW4P1 ANKRD26 N4BP3 FOXL2 FAM66D ST8SIA3
IGLJ3 HSF2BP C7 HAL FBXO24 ADD2 PROP1 KIF13A C3AR1 SAMD14 PODNL1 STXBP5L KRT24 PCTP LLPH LOC644450 LOC100130331 LOC100507397 PRRG3 PILRA SLC6A6 ZBP1 IGSF6 SPTLC3 ADAMDEC1
SFRP5 ACSBG1 MMP20 DKFZP434C153 CEP85 OMD PNLIP KLRF1 BPESC1 DDX1 ZNF493 SALL2 FAM204A DONSON THPO GIP FLJ21369 CFHR4 LSM2 ADRB1 SNRPN MICALL2 SLC5A7 RPS23 NFATC2IP
SMR3B DTX2 FCN2 IAPP CCL11 YOD1 KLRB1 MYO7B CACNG2 MPHOSPH10 IRAK4 APLNR OBSCN PRRC2C GRIA4 MRPL2 POU6F2 DLGAP1 GTPBP1 SFPQ FGD2 OXSM PDCD10 MAPK1 ATP5ME
NBAS KLRA1P BAHD1 TFAM LOC202181 TBCE UBN1 NAA15 CA10 MTHFR IL23A DELEC1 THOC1 NBEAL2 PYY EPM2AIP1 PSMG1 DNAJC9 KIF14 EIF3M MAK UBR2 PIK3R4 MDN1 DHRS11
AUNIP CIZ1 NKTR MRPS22 FMO1 PTPRT OLA1 KCNJ5 SLC25A37 WHR1 ZNF14 FGF13 RBMX2 IKZF2 EEF1E1 TNNI1 COL10A1 TRPV6 NDUFAF1 ABHD18 HAB1 CDK11A ZMYM5 PSD DEF6
SLITRK2 ACSL6 TEX13A EMSY POLE USP48 HK3 SUGP2 FLJ20712 KLHL1 TUT4 DSC1 CARD9 SLAMF8 IL1RAPL2 CLDN17 LORICRIN RRP8 P2RY13 PTGDR2 PRP4K IL17A LOC100287590 PCDH11Y MED15
LCP2 IER2 FAAP24 LOC81691 DAPP1 ADH1C XRCC2 PSMD14 SDHAF3 ECD RHO HECTD3 HAMP EGR1 UBQLN3 TP53AIP1 SETD5 ZFP2 TFB2M MYH8 NOL9 KCNA2 FH GRK4 PLAAT2
EIF5B ARPP21 TNP2 RPL5 ZBTB7A AMELX WT1 GSN-AS1 LOC1720 NSUN5P2 ATXN7L1 ZNF257 ATG2A ARL15 CA1 SF3B5 MYT1 ANKRD36BP2 MTSS2 DGKZ RPL14 TSHZ2 NDRG2 PAK1IP1 ZNF350
NTNG1 H3C2 CLSPN KLHL4 TAS2R10 ZNF74 CBLIF TEDAR TEKT2 CD226 ACE2 ZNF391 TUBB7P KIAA0485 CNGB3 DCAF13 GATA2 PPFIA4 AICDA PCDHA10 ERMAP KCNS1 CCL27 KCNC1 EXOC6B
KCNH6 PTPN7 STAG3L1 NLRP1 ALDH1A2 DNAH2 ABCA7 SIRAL2 POLQ TRGV5 SCAF4 CIITA MATK CROCC SCN2A ARID3A ABCC8 ARHGAP6 OVOL1 AP3B2 SPI1 PCDHB17P SLC30A10 CNTN6 MYOZ1
PIM2 ADCY10 NPHS1 SOCS1 GCNT4 CEACAM3 ZNF471 SPOCK3 AFF2 AHI1 PWAR5 CALCA OGFOD2 SLC12A5 CLCA1 KIF25-AS1 CACTIN FAM117A ITGA8 EP400 DBF4B GJB4 TAF11 NEUROD6 DAO
HCRTR2 EPHX3 CYLC1 SEC14L5 STMN1 WDR12 STMN2 NFRKB ADAM3A CACNA2D2 LTBP4 MRPL35 MIP DSG3 SRRM2 MRPL16 SH2B1 RAPSN TTC22 USP49 KHDC4 CEP135 LDB1 LY6H HTR3B
DHX34 MEF2D MRPL40 ZNF254 SLC18A1 GUCA1A ERO1B DAB1 ST3GAL2 GNRHR TRIM24 SLC10A2 TNFRSF1B ZNF451 ASB8 COQ8B CEACAM4 TTC27 SLC22A7 MRPL18 ALPK1 TOP6BL SLC6A4 INSL3 CHIT1
TNNI2 ACTN2 CPPED1 NUP107 PKD1L1-AS1 SYNGR3 CHST2 ITM2A FASTKD3 LOC257152 MAB21L4 FAM193B ASMT MRPL22 CYP4F8 PTH H2AC16 NAT1 CD177 MUC5AC SLC22A13 ADCY7 ALDOAP2 CNMD CFAP70
UGT2B17 AMMECR1 TRIM10 ZC3H7B THOC2 NR2E3 CUL1 NUP210 SORCS3 KCND2 RPGR COMT GNGT1 CD244 IL4 SLC28A1 PAOX DLGAP2 HIPK1 ADGRF1 BTBD7 PACS1 ZMYM4 CHRNB3 SNRPC
LPAR4 ELP4 MUS81 HCG4B HDC MIA2 CACNB2 FOXP3 FAH ATP5IF1 ABCF2 MAGEC3 ZNF44 JAK3 ZNF197 RIC3 TNFAIP8 SLC22A2 COL11A2 EFNA2 IFITM1 KRI1 SLC4A10 ZNF562 ZNF160
ZNF506 H2AC14 RAN PEX14 CDR1 TNP1 MROH9 MLH1 ARHGEF38 CCL19 TSLIG2 C10orf95 MBD4 ZNF780B LSM1 TRIM45 PLXDC1 PHKG1 TAAR2 CYP11B1 MAGEB4 NOL8 KIR3DX1 TRMT11 AHSP
CD68 GART PLN AKR1C4 CEP152 TUBAL3 LUZP2 GIMAP4 LOC100272216 GPR85 HTR6 ZFC3H1 GAD2 MORC1 DIP2A BCOR RGS12 DPYS KIF1C SKI ATP8B3 HMGN5 FCAR PIK3CB KCNJ9
PAXIP1 GSG1 TGM4 CDH5 TMEM144 DDR1-DT THAP3 H2AC8 FGF21 PSMB2 PP14571 TBXT H1-6 KCNIP2 ADAM5 EPHB6 INKA2 CFH CCDC170 TRBC1 RELN CALB1 APOC1 CDHR5 DCLK2
PCDHGB6 GBA3 MGAT3 NEFH MS4A12 CD3D SLC44A4 FGFR3 PRICKLE3 ELAC1 ANGPT1 FCGR2B CCR4 SND1-IT1 LY6D HSPA6 SPIB TMOD1 ZNF767P FAM182B ETV7 CTRL SLC25A31 ZNF93 SPACA9
PECAM1 PLA2G1B TAS2R13 ZNF407 FAABTP ERAL1 POU3F4 CD80 TMEM209 TCL6 CDK12 RPL32 RBPJL EFCC1 PON1 A1CF LTN1 MTMR7 LOC100294145 PCLAF LUC7L LYN GSTCD MGAM CPN2
PPAT NELL1 RINT1 PDE4DIP GNAO1 BCO1 ESR1 UTP6 HP ISYNA1 TRPM6 CILP RHOT2 GCK PWP2 LOC57399 SYCE1L CCL18 HNRNPA3P1 PCYT1B TIMM23 PRB4 HECTD4 CALY MNMIP1
LYVE1 KIAA0509 PRKRIP1 MYB GRIK4 DNAJC6 ARMCX4 ANKRD53 BIRC7 PER3 SPATA7 NCAPG2 GABRR1 SI SCAI SULT2A1 BTF3P11 DAZL GC CAT TSR1 CMC2 RIF1 RPL23A MRTO4
NAPG GRIA1 RPS24 SLC18A3 BBOX1 SPRR1A PUS3 COX6A2 SYCP1 FAF1 OR1E1 AUP1 HOXA3 TMEM164 MT3 HCFC1 RFPL1 TUBGCP2 UBL4A CREG1 LOC647070 UCP1 INSL5 BRS3 OR2B2
GNL3L ZNF692 TCL1A CLDN14 HNRNPR NUP54 MTCH2 TM4SF20 DIMT1 NSD3 BHMT TMEM212 RND2 CC2D1A PHF7 CTAGE1 FURIN DEFA6 MAPK4 NFATC3 SLC25A16 SERPINB13 TBXA2R KIR2DL1 PLA2G2F
POLD1 OLFM4 C2CD2L NMBR SPDEF CMKLR1 KRT38 KRTAP1-1 TLR7 GABRQ PPAN RANBP9 CCHCR1 POLR1C DDX6 GTF2H3 NPPA COQ3 CLDN18 LINC00588 MBNL1 NAG18 GZMK REPS1 ZNF639
PADI4 SMYD3 MRPS14 AQP5 CAPN15 MSTN CDC14A ZIC4 SLC17A2 TRAPPC14 SMIM14 SPN CD79B NEUROG2 DOHH PFKFB4 SOD1 RAB11FIP3 DLEU1 ZNF696 MUC7 SEPTIN8 CHPT1 PLA2G3 CSHL1
ZNF442 SPICE1 RFWD3 RNASE2 TTI1 HEATR1 PFKFB1 CHCHD3 ELOA2 IQSEC2 TOMM40 MTCL2 GHRH PRF1 IQCC MAK16 AFDN KL DES IFT22 CYP2C19 PHF24 SSBP1 IGHV5-78 MAP3K10
GMPS MTF2 TEX41 UNC93A ICOS SULT1B1 NOX1 H1-1 MED12 THNSL1 KCNJ6 GABBR1 KMT5A CACNA1E ZNF137P PCDHA2 STEAP4 PNLIPRP2 AMPD1 CHRNA10 L3MBTL1 ASCL1 FMO5 DLEC1 GBX1
POU4F1 DENND1C PAGE1 STAP1 BTK SPINK4 CELF3 CFHR2 KLK1 EMILIN2 OTOF CDKN2A-AS1 LAIR2 GABRG3 MEP1B CHGB PDE12 ZSCAN12 CORT SREK1IP1 MMP28 TDG ANKMY1 SRRM1 PIK3C2G
TEK MBOAT2 DAGLA DRD3 RNF17 MOBP SLC25A1 AGBL3 SLC39A2 CLUHP3 CSRNP3 LHX5 AVIL HPR TCHH CSF2RB MS4A4A ADCYAP1 RNF216 E2F8 RNASEL AMACR GPR22 TNN EGR2
MS4A2 ALAS2 RMDN3 CA8 MPC2 CFAP43 AOAH ASB4 SERPINA10 CT62 NDUFAF5 DSG1 IL21 GPLD1 SV2B CHD5 ADAM29 SKIL GRAP2 PATJ SMC4 MOGAT2 MAP1S VDAC2 HSPA14
DMXL2 PADI3 LRRC31 ACSM1 KERA PDHA2 UBR4 SLC5A12 MTRF1L BAAT MUC2 CCAR2 CKMT2 SLC16A10 DLG2 RGS14 TNFSF14 NXPE4 RERGL NUP37 CCDC86 MMADHC POU5F1P3 SBSPON CFAP68
COPS5 RPL23AP53 PPID GPC5 RAB3IL1 CCND3 GMNN SIGLEC8 FAM224A SREK1 ST20 ABI3BP CAPZA1 LUC7L2 POLR1B KPNB1 ZBTB5 MTIF2 ZNF117 IL26 PKD2L2 ACIN1 GIMAP6 RPS6KC1 H1-5
HOXB2 CRISP1 U2SURP DMP1 EDDM3A AVPR2 SON CIDEA PIGC CCL23 EGOT ABCA6 GLRA2 ZNF492 PDE6C GKN1 AFF1 FLJ42627 KIAA0586 MBTD1 MSI1 CASS4 GK2 GLRX2 NOP16
ATAD3A MYOZ2 DIO1 ZNF701 NDUFC2 TEF PMCH FBXO4 HLA-DRB4 SLC2A3 SETMAR KNTC1 PTPRS ETV3 AGTR2 LSM3 ZNF674 IZUMO4 SMC6 LINC00115 SNX29P2 MYH4 SPINT3 CDY1 ZNF749
ORC5 SOHLH2 LHX3 CLCA2 HMGN1 CCNE1 DYM AKAP11 GHITM ROS1 PHKA2 POLR3K CRYBB1 OPHN1 COPG2IT1 H2BC5 PPA1 ATP6V0A1 SNAP91 CALML3 SRD5A3 LBX1 HAUS2 MYH13 METAP2
ACAT2 GNL1 TECTA USP24 SLC35F5 CYP2C8 CD209 BTNL3 ERN1 TASL FCER1A MEGF8 VIP MMRN2 C11orf16 SH3TC2 SH3PXD2A LATS1 HES2 WNT3 CRISP3 MBNL3 LPA CBS MGAT4C
VDR ANP32A-IT1 MKRN3 NSUN5 HAND1 NUP62CL UPK2 H2AC17 C22orf31 TSKS PRSS21 H2BC4 SSTR2 ATP1B2 PRELP TMEM40 CEP162 ORC1 LPL RIMBP2 CA5B MYO3A TRPV4 TREM1 THAP9
KHDC1L CCL17 GDNF MEG3 VEZT ITFG2 PPEF2 ATP1B4 NHERF2 PHC3 TMT1A ZBTB40 HIRA ZNF207 SUZ12P1 U2AF1 MCF2L2 PTRH2 LETM1 ATG4A SYNPO2L ADRA1D ANKRD40CL TBX6 PIPOX
HOMER1 PLA2R1 NUDT4 IFNA2 DHDDS CYP39A1 MED18 PRSS1 EFHC2 SELE PRB3 CACNA2D3 DOCK5 ADRB3 PRDM9 CEP295 ACOXL RAG1 RBM12B SLC26A3 CPSF7 INS FAM124B SERHL2 MAB21L2
ZNF80 LMBR1L APCS VNN1 COCH BRINP3 AQR MAGEB3 GP1BB FABP3 CXCR6 ABCC10 ZNF770 LCOR SLA HPGDS SMPX FAM20B JARID2 ZNF611 OR1D2 SLC29A2 SCN3B POLB LOC729164
ABHD5 C6orf47 CTSC PPARA ZNF287 IL36A ACKR1 PLPPR3 R3HDM1 RBM15 TRPV1 ATP6V1F PRKCQ SPIDR OMG DLD H2BC3 HERC2 ARK2N LILRB3 COA7 SLC12A3 LRRC40 SHCBP1L LDB3
RPL10 GPR75 SIX6 FOXD2 TNFSF8 KLRC4 KRIT1 SLC1A6 ZNF460 RNLS ZNF271P CCN6 SATB2 CTNNA2 GRIN1 PLK3 EDA2R GJA3 SRPK3 DENND4B SCARF1 NCAPH2 ABCC5 LOC100506469 DNAJC11
PSORS1C1 FAXDC2 MXD1 GUCA2B INTS9 PF4V1 GFOD3P TLL1 SLC13A1 PGK2 RFC4 TSEN2 ADAMTS13 ADPRH UTY DPY19L1P1 GNRH1 KIAA0087 PTPN6 PPIP5K2 BRD9 ATP8B1 CRCT1 GAPVD1 GSK3A
KCNV1 FHL3 PRR11 PRRC2A ARMC7 ADH7 TYROBP PEX3 GAP43 ALDOB SSX7 NCOA4 TBX1 MTREX KCNK10 EIF3J FAM222B SCN10A EXOSC1 MGC12488 NOL7 B3GALT1 KLK3 USP6 MCUR1
GTPBP10 DLAT KIDINS220 NAT8 DCX TFDP2 CLCA3P WDR55 REXO4 CEP43 PRDX6 NAT10 ABCG5 LRIT1 RBM38 MTOR PIWIL1 PCK1 TLE6 TYW1 IL18BP PELP1 EDC4 SCGB2A1 ZDHHC17
AKR1D1 GLRA3 MRPS18C DGKE SPTBN2 GRP PCMT1 MAP3K19 ZFP36L2 NECAB2 CSN2 KLHL11 SCAP DECR1 ZNF208 LRRC37A3 MYH2 ARVCF DBF4 TAF13 GABRR2 TMC7 FASN PRDM1 CFLAR
TFAP2B ABCD2 SPRR1B LAMB4 MMRN1 EEF1AKMT3 VIPR2 LILRA2 BRPF1 MRPL52 BTBD18 NPFFR1 ZNF274 CBLN1 DROSHA VSIG4 DRD5 ESM1 ALPP IL24 MAGEC1 TMPRSS4 MLN PVRIG KLK2
MEF2C DNAH6 ITGA9 CACNB1 NR6A1 CACNG3 SCUBE3 NLGN4Y GRIK5 FGF14 TREML2 CD37 TCP1 CD84 SNRNP25 MYBPC1 PDLIM3 ERN2 GALNT8 DGKB KMO KCND3 CHD1 LEP KCNH1
SIGLEC6 GTF2H2B CCR2 IGHA1 LRRC19 CLEC10A SHPK ARHGEF4 SLCO1A2 CD58 APOBEC3C HRH4 LOC389906 VARS1 KDR DNAJC28 ATP12A PGC RAG2 SRPK1 BEX4 HNRNPH3 BRD7P3 ELF2 FIP1L1
HPCA CATSPERZ NDUFC1 PKP3 PRLR SLC5A2 BLMH MYBPC3 INSR CCL7 RNF138 C5AR1 MAGEA8 BLM MUSK RBM12B-AS1 TCOF1 ANK3 TEX15 CD3E GUCY1B2 DEFB1 TTC38 RNF122 PCDHB8
GUCA2A ADAM7 USP34 CCL16 TGM1 HCG9 LOC100507630 FLJ11710 CDX4 MYRIP EXOSC9 INE1 BCL11B ZNF440 UTS2 METTL3 GJD2 ADAM8 RNF8 TNPO2 TRBV10-2 ADRA2C TCERG1 PBOV1 MLNR
ART1 SLC44A1 RNF5 LOC254896 SEC13 ADGRB3 ARSD HTR1E PUS7 PLXNA1 PLCXD1 NECTIN1 MOSPD3 AANAT CEACAM6 WDR62 MYF5 MAPK6 NPIPB3 HUWE1 MEAF6 TMOD2 MED13L HSD17B1 SETD2
PTH2R SPEF1 CHD9 ALG8 PDZRN4 TNMD USP10 LRRC2 METTL5 ANGPTL3 MAT2A PNMT SNCG TUB RPS13 JRK RBM17 CACNA1G CYRIB MMP25 POU4F2 TRAFD1 P2RX2 NCAM2 RLN2
TESMIN TSHR IL25 DPM2 BTC MSH2 PCM1 NMI MCF2 NAAA SNRPD1 LRRTM4 POU6F1 PPIH RAB27A MBL1P ZNF155 SPACA1 SLC35E2A PCDH12 IRF2BP1 ZKSCAN7 STIL CADM4 FLT1
GFOD1 HPD HNRNPM LRP6 MIS18A OR7E19P FGF16 BCAN VGLL1 ARHGEF26 UTP14A TAS2R16 RESF1 IL10RA MYLK3 DCTN2 MDM4 OSBPL7 DEFB126 NKRF CYP2A7P1 FMO3 CCNA2 ZNF195 EGR4
UNC13A ATP7A PCDHGA11 ACKR5 DCP2 ZNF549 NCAPG H2BC9 KRT37 CLCC1 USP53 RALBP1 ST7 ANO2 EIF1B XPC RPE65 DCAF15 SSTR5 CACNA1I PAK5 SOX3 PLEK HGH1 RHD
DCUN1D2 STAB1 KIAA0894 APOA4 OGN MAN1A1 LOC441601 CTRB2 GML POLR1E NKX2-8 CYP2W1 NPRL3 NR5A2 PTPN18 PIGA PPIE KATNA1 IKZF1 RYR1 GINS4 LYZ CD53 AQP3 ARHGAP22
SELENBP1 CD33 HYMAI KCNJ8 SOX17 PTPRC DLK1 SOAT2 NRXN2 PHACTR1 SERPINI2 SLC67A1-AS RASGRP2 IL5RA PCBP3 SELP NSUN6 ZNF750 PDE11A KPTN EGLN2 UPF3B CRYBB2P1 AIFM1 SGCG
SLC13A3 GAB1 ZNF665 MSMB SCN11A CMKLR2 ZNF35 BAGE RSRC1 P2RY10 DOLPP1 LAS1L CDC42SE1 KCNV2 SLC17A6 WNT8B REN ADCYAP1R1 DMRT1 PPIEL CALCR ELAVL3 NKG7 LTF CCDC57
ARHGAP15 PSMA4 NOVA2 FAM114A2 POU2F2 RABGGTB ZNF362 FUT6 TDRD1 IL10 ITGB7 SQLE APIP CPS1-IT1 NACA4P URB1 MAGEA12 HSPA1A CYCS CAMKV OR3A1 CR1 NMRK2 SYT13 PABPN1
SRSF4 GNG13 CEACAM21 LRP2 SOX5 DPEP3 RBBP6 GRM8 ASIC4 EDAR CD207 CYP2C9 MAP3K7 NLK DKC1 ABCE1 HEYL MTF1 FBXO5 TRPC5 NCR2 PAPPA2 UFC1 C3orf36 MYO16
THUMPD2 CABP1 EYA3 GIPC2 CCZ1B MAGEB2 TMEM126B ADGRB1 PCDH8 CLTC SOSTDC1 MAGEA4 KLRC3 GDF9 SPAG5 CDH9 LRTM1 DGCR2 ANKRD1 TPSAB1 CACNA1A PHOX2A PCDHB12 GRIK1 CRYGD
ESYT1 VRK1 TRAF1 SLC1A2 CDH12 MYEF2 PKDREJ UCP3 NGDN FGF1 EDA NOC2L CXCL3 CLEC2D FUT9 EIF2B5 RCE1 HERC3 PRKDC NDUFAF4 UGT2A3

Low expression (957):
TXNDC15 USP13 HLA-G HLA-A SPTAN1 HLA-B SNX17 MYG1 OSBPL11 COPS7A SURF1 SEMA7A CDKN1B MYOZ3 DERA CLSTN1 SEMA4A ARPC2 PRSS8 UBE2Z HLA-F TRPM8 LINC03124 KCNH4 PGM1
SYT2 KLF8 QSER1 CD180 GPS2 ITM2B PKD2 TBCB DPYSL2 TEX264 ZBTB1 SCN5A GMFB SEC23A LIPA GRN BEX3 SLC35A5 SPECC1L FIBP HACD2 BCL2L10 TMEM243 SLC25A42 ADORA3
SNX6 ABL2 SOCS7 ZC2HC1A APMAP AQP9 CITED1 CHP2 KIR2DS4 MFF LAMC1 LOC100131532 MT1X CRYM HLA-C SH2D3C CREB3 ZFAND5 RABAC1 NPC2 JOSD1 KLHL25 COL9A1 LGMN ARSA
KIR2DS1 SLC39A6 ANXA4 NOTCH2 IQSEC3 FOXB1 TMEM14A TWF1 FBXO21 NPTN GMPR2 PPP3CA ADGRA3 CTNS PRDM11 AQP8 NPAP1 CALM1 CDX1 ETHE1 MEX3C NRBP1 LRIG1 SNF8 SIK2
UBE2C MYOG GLB1L WDFY3 HIF1A ACOX3 SH3TC1 MANF A4GALT SGPP1 HHLA1 G6PC3 APPL2 PEPD CRNKL1 ATRAID RNF103 LRCH1 CRHR1 PSEN1 APP CASP7 TAX1BP3 TOM1L2 KDM8
CDC50A EEF1AKMT2 LITAF MXD4 MAPKAP1 PLGRKT RYK GCNT3 STK38L KPNA3 SUMO1 CHMP4A PDE6D MGAT2 GDAP2 CTDP1 PAM AVPR1B NKX2-5 CD19 ASAP1-IT1 KCNK13 OAZ2 TMSB10 B4GALNT1
FOXN1 FRMD1 GRID2 ZNF552 YIF1B MTMR12 ALOX12B GJA9 SFT2D2 DUSP2 CHST4 CDV3 STAG1 FAM86C1P RPL3L NPY6RP FZD9 RBMS1 TMED10 NXF2 MT1G CLPS HIVEP3 APPL1 SGPL1
AP1G1 NAGK IFNA14 ZNHIT2 DBI PAX7 ARHGEF18 ACTG1 CDH4 S100A10 ARPC1A PRKAR1A INA COPS8 OR7E47P GNS MYO1A TCL1B PAFAH1B1 GNB5 ASAP2 SARS2 SDR39U1 EFCAB6 TCF7L2
RETREG2 TCFL5 MYO15B PFN2 CTF1 FBP1 TBC1D17 STK39 CFAP74 CCNG2 NBL1 TBC1D2B PNOC GPRIN2 AGFG2 PHACTR4 KLHDC2 PRY FZD6 ELSPBP1 CHST8 APOBR SQOR VPS4B CGRRF1
OVGP1 ABHD10 MGRN1 MYOC CHRNB1 BOLA1 YBX2 GDAP1 ELL BEST2 FTCD GLI2 KLK14 FOLR2 AACS RAB22A DERL1 WDR45B VEZF1 SLC22A8 GPR21 CYP2J2 LOC100507424 CKAP4 P3H3
GDE1 SCO2 BATF CCT8L2 CBR1 ADAMTS2 OTUB2 SRGAP3 TM9SF1 CCDC7 GRIP2 GLT8D2 TSPAN3 CHAT DLL3 DOT1L PGLS ASCL3 HSD17B12 MRTFB SP3 ALCAM SLC26A10P KCNIP1 CELA3A
CREBL2 FOLR3 USP11 ZNF133 HCAR3 RASA1 GALK1 IHH SLC39A9 KLC1 OR52A1 SERTAD3 CLEC16A AMOTL2 RAMP2 LINC00652 GAPDH TCEAL4 PARP4 OR2S2 SLC35H1 PCDHGA9 UBE2W LILRA6 LEFTY1
SLN PACSIN2 WASHC3 CNNM4 NIT2 TOM1 GET3 BRSK2 OR3A3 LOXL3 GGT5 PSMF1 RFPL2 SURF2 MFNG LRPAP1 UEVLD ANXA6 FOXN3 TNIP1 FMOD SSH1 PLPP1 MT1E WFS1
MT1HL1 LRRC36 KLHDC8A CHMP5 MAP6D1 CSF1R FBLN5 BPNT2 CLIC4 GUCY2C CCIN SCRN1 UPP1 SLC9A5 VN1R1 HACL2 SLC9A8 XPNPEP3 RPS4Y1 PIMREG CCR10 ACBD4 LGALS3 TMEM59L PMFBP1
TP53I3 SLC4A5 PNRC1 HHIPL2 FGGY RHOA KHNYN IGKV3-20 MYH9 MOB4 TLR8 SPINK5 VGLL4 TAS2R1 IFT46 GPX1 FKBP9 PLIN1 CD9 ZBTB25 OSER1 SOCS6 FBXL5 RASL11B UNC93B1
CSRP1 UBQLN2 WFDC2 ZNF217 MOAP1 AMOT FMR1 SPATA20 ETV6 ZNF510 NDRG1 DENND2D PAWR CLDN6 SNCB ABCA4 CST4 CSNK1G3 NRCAM DOK3 GNG12 DERL2 PDLIM2 CSF1 RASSF4
PHC2 PLS3 TRIM32 TMEM8B COL19A1 GOLM1 CLCN6 IGFLR1 EXT1 ENSA TNKS2 SLC25A28 SIPA1L3 P2RY2 ZFAND1 GJB5 RCN1 TRAF3 SLC16A2 AGPAT3 LAMP1 CDK20 GLI3 LGALS3BP ARL3
HACD1 KCNC2 FLII STX6 RBFOX1 MYDGF BIK YY2 NAA80 POU2F1 LIM2 AMZ2 SLF2 FFAR3 DSTN PRG3 LHB RANGRF H3C11 BDKRB2 ZNF446 GSDMD FBP2 P2RY4 CDK17
MLH3 SMAD9 RHBG XCR1 GPR32 ZBTB32 BTBD3 ENAH GPR15 KIR3DL1 TCF7L1 HEBP1 ADAP1 PPCDC SEPTIN10 LGALS2 MMACHC TMEM230 MX2 TUBGCP3 NMUR1 SNX7 CD99 SH3BP4 RHPN1-AS1
APOL6 GK3 CXCR1 RAB3D GM2A IFI6 ZFYVE21 UBL3 CDH3 DHRS7 PALLD IL17RC ALDH7A1 BBS9 HSPA13 WDR19 RPH3A KCNJ1 ZMYND11 PLA1A TPD52L2 BARX1 SERPINA5 AGRP LYRM1
DTNB TMEM123 TFCP2L1 OPTN NUDCD3 TIGAR MAP2K2 DST PKIG GNA13 RAP2A MED9 HYAL3 WNT7A GMEB1 CELP SAMD4B ADRA2A CTBP2 PRNP DEFB4A DHX40 FUT2 RRAGB SPRR3
ATP10A BOK CUZD1 ARHGAP12 WBP11 CBX7 ITPA ARFGEF2 FLJ22184 MARF1 MIA TBC1D1 PLPPR1 C1QTNF1 NDUFAF3 LOC100130741 ADAM23 CD38 S100A9 CYP2A6 SDC4 UBE2I ZNF606 POLM UGDH
LAPTM4A PIK3R1 GCGR PPP1R13B CPD TSC22D1 TSPAN6 FIS1 CNIH1 TPM3 TNS3 ATF6B PRAF2 DDAH1 FNBP1L GLT8D1 TBC1D9 P2RY6 BBX SEMA3B NCOA2 HSPA1L SCN1B TNS4 KLHL3
CLDND1 ZFP36L1 CYP2A7 CATSPERB DIPK2B QPCTL APPBP2 ACTR1A ZNF8 KCNA1 PFKM NOTCH3 OR7E156P CHST1 STARD13 TSNAXIP1 DENND1A PPCS FCER1G RNF11 ZSCAN9 ABCF3 RPS6KA6 SEMA5A ARL6IP5
C1R LIN7B RND3 UBA3 BCKDK PPP1R12B HOMER3 GRM4 OSBPL1A PYROXD1 MEF2A QRICH1 TTPAL ARF4 MOB3B ZXDC ADAP2 AQP2 RAC3 CUEDC1 KIR2DS5 EHBP1 ALDH3A2 MCPH1 MT1H
CEP131 USP18 PKM PTPRK ORMDL2 TNFRSF12A PAX1 NR1H4 MADD IL22RA1 TBC1D16 MAPKBP1 PANX1 TSC22D3 YPEL5 LMAN2L TP53 TOX4 CYTH4 CYP17A1 UCN MYO10 CHRNB4 SOX4 ITGA6
ANG MET SGCB PHYHIP CD44 CWF19L1 PGK1 TFF3 EIF2AK2 PON2 GCLC MEIS3P1 RAB38 GPATCH2 SLC25A11 PXDC1 NDNF CCT6B MYL5 MED21 PVALB INHA CES1 MRM1 MYO1F
CAMSAP2 CDK18 RHOB GOLGA5 HMGCS2 SGCE RAX TSG101 DRC3 ZBTB7C GNAI2 EGFL6 CCDC33 DAD1 CHMP2B ABTB2 MPP2 VIPAS39 CD300C TUBA1A PHKG2 PLOD2 TMEM106C SMARCD3 CEBPA
UBOX5 CXADR INHBC IRX4 DCSTAMP TFPT GFRA3 CLEC4E ADAM9 HLA-E IGHMBP2 OLFML3 LGALS4 RPRD1A S1PR4 GDAP1L1 CTIF AGTPBP1 CHM PGP DRICH1 PIK3R2 BATF3 PORCN HGSNAT
CDC25B CNN3 FGF5 ODF1 ANXA5 RABL3 ACSL3 EEF2KMT TPD52 NR1H3 TSPAN1 ITGB1BP1 DYSF PTPN14 ACTR8 BABAM2 ADNP SCML1 ZFYVE9 LRRC23 SLC26A1 TMEM184B PRMT7 MMP17 NHERF4
GPR173 YAP1 MC2R RAB40C SMPD3 DPY19L4 CLDN10 GOLT1B TACR2 HMGCL CST8 MYH7 FBXO22 SWAP70 TTC21B PIK3R5 SLC38A12 LAMB1 TADA2A BAIAP2L2 ZNF702P TVP23B NCF2 ACP6 PEX2
TGFBR2 MALT1 ABHD8 ATP6V1G2 ARHGEF7 GJA4 TMEM53 DPP8 RBFOX2 LAMB2 RLBP1 ASAP1 ATP1B1 NEU2 CD3G CARMIL1 GREB1L BACE2 YWHAE ACTL7A FERMT2 GNAI1 ANXA9 BET1L HMGB3P1
NREP MT2A CRMP1 BPI BECN1 RIPK4 FYCO1 NOD1 IFIT3 PINK1 PGBD5 NME3 TMX1 MCC IDS KRT6B CRK REC8 ETS1 MPRIP SLC31A2 FLT3 MARCKS ZC3H12A GPX2
UBE2S DNAJB2 MAP2K3 ATP2C1 CTNNA1 CSTPP1 EMC9 IFNGR1 H3C3 CPNE1 ELMO2 CHIC2 SP110 CKS2 VPS35 IL6 RPN1 PDK4 ADGRB2 RAPGEFL1 ZBTB7B RRAGC GAA GPRASP3 OTUB1
ACP2 DUSP3 ARHGAP45 ERLIN1 LPP CLBA1 TPM4 RELA ZBTB22 ARFIP1 CNR2 NRL RPL13 TAP1 TPBG MTMR11 TMED2 IL17RA CSDC2 PTP4A1 AZIN1 RECQL ENO2 FOXD3 PERP
CAV1 SCAMP1 EXOC7 SMURF1 DLK2 PF4 TM9SF3 TSSC4 ACOT7 MICALL1 ARPC5 UROS MAGED1 HOXC5 PPP2R3C CLXN GNB3 PIK3C2A ZNF34 MOCS3 MYL6B FAM114A1 IFT54 FZD7 SPMAP2
PLEKHG3 ARHGEF9 CTSA SCRT1 ITGAM S100A3 MRPL44 PRPH2 IL1B CDC42EP2 RCN2 LINC01565 FSHB WIPI2 PIWIL2 MAP4K3 IGSF1 HLA-DRB1 SEPTIN7 ACOT11 RAB5C BCL6 MUL1 PLCB2 DHRS12
RAB35 SLC30A3 RABEP2 KCNJ4 TMEM160 PEMT B9D2 TTC33 IFT52 CAMK1G DTX3 IFNA10 ZDHHC6 NR1D2 TNNC1 INPP1 MOSPD1 ECHDC3 ASTE1 YWHAQ AGFG1 FAM3C SMG6 GPR132 ZHX2
NEK11 RASA2 LCN1 NXPH3 PIK3C2B NFE2L1 MYOF

Gene set: K562
Human chronic myeloid leukemia in blast crisis established from the pleural effusion of a 53-year-old woman with chronic myeloid leukemia (CML) in blast crisis in 1970. (BRENDA Tissue and Enzyme Source Ontology, BTO_0000664)
